Organism: Homo sapiens
Source: Enrichr library BioPlex 2017
Set type: proteins that physically interact with the named protein or belong to its complex
Resource: http://bioplex.hms.harvard.edu/

Genes (27):
ZMAT4, PPP2R2D, SPATA20, MRPL38, LACC1, RAB11B, NID2, PYHIN1, IL31RA, APIP, TRAF2, DOLPP1, TEX35, FBXL4, SEMG2, COL4A2, VIPAS39, NSMAF, ZER1, VPS33B, BIRC2, SETDB2, CPLX3, OAZ3, RPN2,
SGO2, KIF3A

Gene list: LYG2
